hsa-miR-378a-5p
Homo sapiens, DIANA-TarBase v9

Targets supported by CLASH (5):
AARS2, ASXL2, IGSF3, MT-CO1, ZNF485

Targets supported by ELISA, Luciferase Reporter Assay, Western Blot, qPCR (1):
NODAL

Targets supported by HITS-CLIP (584):
ABCD2, ACACA, ACIN1, ACTN1, ADD1, ADGRG2, ADGRV1, AEBP1, AFDN, AFG3L2, AHDC1, AHSA1, AKAP12, AKAP8L, AKAP9, AKIRIN1, AKT1, ALS2, ANAPC7, ANKHD1, ANKHD1-EIF4EBP3, AP1G2, API5, APLP2, APPBP2,
APPL1, AQP4, AQR, AREG, ARHGDIA, ARHGEF18, ARID1A, ARK2C, ARL17B, ARPC5, ASH1L, ATOSB, ATP13A1, ATP1B3, ATP5F1B, ATP6V1G1, ATP8A1, ATP8A2, ATR, ATRN, ATXN1L, ATXN7, B4GALT5, BARD1, BAZ1B,
BBX, BCKDK, BCL9, BICD1, BICD2, BIRC6, BLOC1S5-TXNDC5, BLTP2, BMP4, BRD10, BRI3BP, BTF3, BTG1, C1orf50, C6orf132, CADM3, CAMTA2, CAND1, CAPN2, CAPRIN1, CASP3, CCDC28A, CCDC88A, CCND2, CCNT1,
CCSER1, CD63, CDCP1, CDH22, CDK13, CDK18, CDK2AP1, CELF1, CEMIP2, CEP170, CFAP92, CHD1, CHD9, CHEK1, CHP1, CLCN3, CLEC16A, CLIP1, CLK2, CLTB, CLTC, CNOT1, CNOT6L, CNOT7, CNTNAP1,
COPS3, CREB3L4, CS, CSDE1, CSK, CSNK1E, CTBP1, CTPS2, CXCL14, DBF4B, DBNDD2, DCAF1, DCAF12, DCP1A, DDR1, DDR2, DDX17, DDX21, DEPDC5, DESI1, DHX38, DLG4, DNAJC6, DNER, DNM1,
DNM2, DOC2B, DPAGT1, DST, DTNA, DYRK2, E2F3, E2F7, EAF1, ECPAS, EDC4, EEA1, EEF1AKMT2, EFNA5, EHD2, EIF2S3, EIF3E, EIF3I, EIF3L, EIF4G1, ELAVL4, ELP2, EMC2, ENSG00000173867, ENSG00000249967,
ENSG00000256206, ENSG00000256500, ENSG00000256646, ENSG00000257921, ENSG00000258539, ENSG00000264187, ENSG00000283580, ENSG00000285953, ENSG00000288841, ENSG00000289027, EOLA2, EPDR1, EPG5, EPGN, EPHB4, EPHB6, EPRS1, ESRP1, ETV6, EWSR1, EXOC4, EZR, FAM117B, FAM76A, FBH1,
FBXL17, FBXO3, FBXW11, FBXW5, FDFT1, FER, FHL1, FLCN, FLNC, FN3K, FNBP1, FNIP1, FOXF2, FOXG1, FRRS1L, FRS2, G2E3, GAB2, GABARAPL1, GALNT7, GCFC2, GMFB, GNB1, GOLGA3, GPAT4,
GPATCH8, GPHN, GPRASP1, GPS1, GREB1, GTF2H1, HACD2, HAPSTR1, HCN1, HDAC5, HDLBP, HECTD1, HECTD4, HEG1, HERC1, HERPUD2, HIF1AN, HIPK1, HIPK3, HIVEP2, HK2, HMGCS1, HNRNPK, HNRNPUL1, HSP90B1,
HSPA2, HTR1E, IARS2, ICA1, ID3, IFNLR1, INPP5A, INPP5F, IQGAP1, ISOC1, ITGB8, ITPRIPL2, JARID2, KANSL2, KCND3, KCNJ9, KCNN3, KCTD10, KCTD2, KCTD20, KCTD3, KIAA1958, KIF2A, KLF15, KLF6,
KLF9, KLHDC10, KLHL42, KMT2C, KPNB1, KRIT1, KRT19, KYAT1, LAMC1, LAMTOR4, LARP4B, LARS1, LCMT2, LIMS2, LMNA, LNX1, LONP1, LRFN5, LRIG1, LRP1, LRRC41, LRRC8A, LSR, LTA4H, LUC7L3,
MACF1, MAP1B, MAP2, MAP2K4, MAP3K9, MAPK14, MAPK6, MAPKAPK5, MAST2, MB21D2, MBD5, MCUR1, MDN1, MED1, MED13L, METTL3, MFAP1, MINK1, MKRN2, MLLT1, MLLT3, MPDZ, MPHOSPH8, MRPL46, MRTFB,
MSH6, MT-CO3, MTCL2, MTERF3, MTR, MTRF1, MTX2, MXI1, MYCBP2, MYH10, MYH9, MYLIP, MYO18A, NAA10, NACA, NBAS, NCAM2, NCAPD3, NCKAP1, NCOA6, NEIL2, NELFE, NELL1, NETO2, NFIX,
NIPA1, NIPBL, NKX3-1, NLK, NOL8, NOTCH2, NPAS2, NR1D2, NR2F2, NR6A1, NRF1, NSD1, NSD3, NTAQ1, NTRK2, NUCKS1, NUDCD3, NUP188, NUP205, NUP210, NUP98, OGDHL, ORAI2, OS9, PALM2AKAP2,
PALMD, PBRM1, PCBD1, PCBP2, PCCB, PCGF5, PCLO, PCM1, PCYOX1, PDAP1, PDCD2L, PDLIM5, PEAK1, PELI1, PFKL, PFN1, PGAP6, PGM1, PGRMC2, PHB2, PHETA1, PHF14, PHTF2, PI4K2A, PIAS4,
PIN1, PKM, PLAGL2, PLP1, PLPPR2, PLXNA2, POLDIP2, POLK, POLR1E, POLR2B, PPP1CC, PPP1R10, PRDM2, PRNP, PRP4K, PRPF3, PRPF8, PRRC2B, PSEN1, PSMA2, PSMC5, PSMD14, PTAR1, PTK2, PTPA,
PTPMT1, PTPN11, PTPN12, PTPRZ1, PUM1, PURB, QKI, RAB10, RAB12, RAB3IP, RAB6B, RAB9A, RAD23A, RAF1, RAP2C, RAPGEF1, RASA1, RASGRF1, RB1CC1, RBBP6, RBM27, RBM27-POU4F3, RBM4, RBMS1, REEP1,
RELA, RFC4, RGS3, RIT2, RNF138, RNF139, RNF149, RNGTT, RP2, RPAP3, RPL5, RPS6KA4, RRAGA, RRM1, RRP7A, RTF2, SAFB, SAMD8, SARS1, SART1, SBNO1, SCARB2, SEC23B, SELENOF, SEMA6B,
SERINC3, SET, SETD5, SEZ6, SF3B1, SGTA, SH2B1, SHANK3, SHMT2, SKIC8, SLC3A2, SLC44A1, SLC5A3, SLC6A1, SLC6A8, SLC8A2, SMAD7, SMARCA4, SMARCC1, SMCHD1, SMG1, SMG8, SNAI1, SND1, SNPH,
SNX21, SNX27, SNX30, SP3, SP4, SPAG9, SPPL3, SPRED2, SPTLC2, SSRP1, SSTR2, STK4, STRAP, STX7, SUCO, SUN2, SYN1, SYNE1, SYP, SYS1-DBNDD2, SYT1, SYT11, TANC2, TASOR, TBCD,
TBCEL, THRA, TIMP3, TMEM106B, TMEM120A, TMEM135, TMEM256, TMEM256-PLSCR3, TMOD2, TNFAIP1, TNPO1, TOMM22, TOP1, TOPBP1, TP53BP2, TPM4, TPR, TPTEP2-CSNK1E, TRAK1, TRAK2, TRIM25, TRIO, TRIP11, TRIP12, TRMT61B,
TSC1, TSKU, TSLIG3A, TSR2, TTC17, TUBD1, TUT4, TXLNG, TXNDC5, UBA1, UBAP2L, UBE2H, UBE2V2, UBE3C, UBR4, UCK2, UGGT2, UGP2, UHRF1, ULK1, UNC13A, UQCC2, UQCRB, USP11, USP24,
UTP15, UTRN, VTA1, WDR47, WNK1, WRNIP1, WTAP, XPNPEP1, XPO1, XRCC6, YTHDF2, ZBTB10, ZBTB14, ZBTB34, ZBTB44, ZCCHC4, ZDHHC4, ZFR, ZFY, ZHX3, ZMPSTE24, ZMYND11, ZNF106, ZNF280D, ZNF318,
ZNF512B, ZNF605, ZNF644, ZNF770, ZNF821, ZSWIM8, ZYG11A, ZZEF1, ZZZ3

Targets supported by HITS-CLIP, PAR-CLIP (21):
- ANGEL1 (angel homolog 1)
- ATF4 (activating transcription factor 4)
- ATP2A2 (ATPase sarcoplasmic/endoplasmic reticulum Ca2+ transporting 2)
- EEF2 (eukaryotic translation elongation factor 2)
- EIF4G2 (eukaryotic translation initiation factor 4 gamma 2)
- ESYT2 (extended synaptotagmin 2)
- FMR1 (fragile X messenger ribonucleoprotein 1)
- GATAD2A (GATA zinc finger domain containing 2A)
- MGA (MAX dimerization protein MGA)
- PAPOLA (poly(A) polymerase alpha)
- PPP3CA (protein phosphatase 3 catalytic subunit alpha)
- PRRC2A (proline rich coiled-coil 2A)
- PRRC2C (proline rich coiled-coil 2C)
- PSMA1 (proteasome 20S subunit alpha 1)
- RMND5A (required for meiotic nuclear division 5 homolog A)
- RPS24 (ribosomal protein S24)
- SPTBN1 (spectrin beta, non-erythrocytic 1)
- TGFBR2 (transforming growth factor beta receptor 2)
- UPF3B (UPF3B regulator of nonsense mediated mRNA decay)
- YTHDC1 (YTH N6-methyladenosine RNA binding protein C1)
- ZBTB43 (zinc finger and BTB domain containing 43)

Targets supported by PAR-CLIP (181):
ABHD17B, ABL2, ACTB, ACVR2B, ADAMTS10, AGO2, AKNA, ALG12, AMMECR1, ANKLE2, ANKRA2, ANKRD44, AP1B1, APH1A, ASNS, ATF7, ATP1B1, ATP6V0E1, BABAM2, BBC3, BCL7A, BCLAF1, BCORL1, BICRA, BMP2,
BST2, BTG2, CAMSAP2, CAP1, CASK, CCNA2, CCNT2, CDC40, CDK12, CENPE, CIT, CMPK1, COG3, COQ10B, CPD, CPNE1, CPSF7, CRK, CSNK1A1, CSNK2A3, CYFIP1, DDX39B, DOCK10, DPY19L1, DSP,
DUSP2, DYRK1A, EHD1, EIF3B, EIF4A2, EIF4G3, EMP1, EPS15L1, ERLIN1, FADS1, FBXO42, FGF2, FHDC1, FOSL2, FOXJ3, GATA6, GCC2, GLCCI1, GNAI2, GOLGA4, H3-3B, HDIP1, HECW2, HIRA, HSPA5,
HSPH1, HUWE1, IARS1, IKZF2, ITGB1, ITPRIP, KCNAB2, KIF13B, KIF20A, KLF3, KLHL11, KLHL15, KLHL7, KLHL9, KRAS, LIMD1, LOC112694756, LOXL3, MAP3K11, MAVS, MBTD1, MICB, MINDY3, MYH7B, MYO7A,
NFIB, NOPCHAP1, NOS1AP, PCF11, PCMT1, PDCD4, PDE7A, PICALM, PIP4P1, PIP5K1A, PLEKHA3, PNPLA8, PPFIBP1, PPP1R15B, PPP2CA, PPTC7, PSMB3, PSMD1, PTK7, PUM2, RAB11FIP5, RAB35, RBFOX2, RBL1, RC3H2,
RIF1, RNF103, RNF38, ROBO2, RPL17-C18orf32, RPLP1, RPS19, RSPRY1, SCAF1, SEC61B, SECISBP2L, SEPTIN8, SERINC1, SF3A1, SGO2, SKIL, SLC25A25, SLC25A44, SMARCA2, SMDT1, SON, SOX12, SPECC1L, SPTY2D1, SRF,
SRRM2, STAM, STK38L, TAB2, TFAP2A, TGIF2, TKT, TLL1, TMEM41B, TNRC6A, TOB2, TP53INP2, TRIM44, TUBA1C, USP12, USP46, UTP23, UVSSA, VPS4A, WAC, XIRP2, XRCC5, XYLT2, ZBTB7A, ZC3H14,
ZFHX4, ZMYM1, ZNF236, ZNF260, ZNF516, ZNF564

Targets supported by qCLASH (8):
AXIN2 F11R ITPKB MLEC SELENOS TAF1 TMEM106C ZNF805
